Organism: Gallus gallus
Source: Gene Ontology annotations
Aspect: biological process
Evidence codes: IEA electronic annotation; ISS sequence or structural similarity

Genes annotated directly (3):
- PIP4K2A (phosphatidylinositol-5-phosphate 4-kinase type 2 alpha): involved in, IEA; ISS
- PIP4K2C (phosphatidylinositol-5-phosphate 4-kinase type 2 gamma): involved in, IEA
- PITPNM2 (phosphatidylinositol transfer protein membrane associated 2): involved in, IEA

GO term: 1-phosphatidyl-1D-myo-inositol 4,5-bisphosphate biosynthetic process
The chemical reactions and pathways resulting in the formation of 1-phosphatidyl-1D-myo-inositol 4,5-bisphosphate.
Identifier: GO:1902635
Synonyms: 1-phosphatidyl-1D-myo-inositol 4,5-bisphosphate anabolism; 1-phosphatidyl-1D-myo-inositol 4,5-bisphosphate biosynthesis; 1-phosphatidyl-1D-myo-inositol 4,5-bisphosphate formation; 1-phosphatidyl-1D-myo-inositol 4,5-bisphosphate synthesis; phosphatidylinositol-4,5-bisphosphate biosynthesis; PtdIns(4,5)P(2) biosynthesis
Parent terms: is a phosphatidylinositol phosphate biosynthetic process; is a 1-phosphatidyl-1D-myo-inositol 4,5-bisphosphate metabolic process
